Organism: Homo sapiens
Source: Enrichr library ARCHS4 TFs Coexp
Set type: genes whose expression correlates most with the named gene across public RNA-seq samples
Resource: http://amp.pharm.mssm.edu/archs4

Genes (299):
KCNJ2, UBTFL9, RP3-423B22.5, RP11-93O17.2, ME2, RPS15AP38, DOC2A, ZSWIM1, NDUFV3, BTBD7P1, RPL37P6, ZNF568, ZC3H8, NUBP1, RPL5P14, RPSAP69, AFMID, RP11-113D6.10, PPIL6, SIX3, CMB9-22P13.1, UBTFL11, RPL21P4, RP13-258O15.1, SRPK2P1,
NEK8, RPL29P23, MARVELD3, AC007365.4, ADRB1, TNFSF13B, EMX2, PSMC3IP, HNRNPA1P40, MS4A2, RP11-215A21.2, ATP5MGP2, RNF122, SUN3, AP001052.1, RPS3AP46, ONECUT3, FAM107A, ZNF302, MED19, HTATSF1P1, RP11-83M16.1, FER1L4, IBA57, ZNF26,
RP11-24B13.2, C10orf67, AC006386.1, ZC2HC1C, GGT6, SLC25A48, FKBP9P1, NDUFC2-KCTD14, RPL21P24, RP1-281H8.3, BPNT1, H4C15, RPS15AP40, ZNG1C, GCM1, HSPB9, TTPAL, RP11-671E7.1, RBM22P2, METTL16, RPGRIP1, MARVELD2, RP11-216N21.2, CEP43, CEP41,
EML6, MYO3B, NABP1, RP11-229P13.2, RPL17P25, TIMM50, PTGR3, NTNG1, PRRG3, RPL30P5, RPL21P12, AKR7A2, RP11-628J14.1, GDF5-AS1, DNASE1, BCDIN3D, AC073055.2, RP11-154D6.2, RPS3AP44, AC005019.2, RP11-159H22.1, AC110615.1, RP11-334E6.2, RPL21P120, LPIN3,
RPS3AP47, KB-1980E6.2, PHF11, CTD-2521M24.4, IKBKB, USP27X, GJD2, ZNHIT1, PLEKHA3, ZDHHC8BP, EYS, WDR62, PCNX2, RP11-336N8.3, RPSAP48, FAM124A, FFAR4, NIFKP4, RPL21P42, FOXP1, RP11-691N7.6, RPS20P24, MTHFD2P1, ZBTB8A, RPL5P17,
RP11-324H7.1, RP11-26H16.1, RPL21P131, AC012005.1, CCDC74BP1, ALG14, TIMM29, RPL21P11, CCNI2, SULT1A1, AC111155.1, SLC2A4, TOMM20P2, RP11-43P5.1, KIAA1210, GPR35, KLLN, SPATA17, CTD-2062F14.2, MARCKSL1P2, CPEB1, CDKL1, RP11-366M4.2, RPS15AP12, APOBEC3D,
RPL6P30, AP002381.2, RP11-419N10.5, MACC1, RPL37P2, RP11-170M17.2, LRRC69, CAVIN4, MTND3P25, RP11-100N21.1, HEPACAM, PDZD7, AC005086.2, RP11-354K4.1, RP11-395L14.17, SPATA4, VRK3, RP11-484L7.1, BCORP1, RP11-358L22.2, RNASEK-C17orf49, RP11-227H15.7, CFAP251, DCUN1D3, RPL23AP95,
ST6GAL1, PLD5, RPS15AP11, FUT2BP, PGBD4, NOG, GDPGP1, LRRC37A, RP11-112N23.1, FCRL6, RP11-346I3.2, LYRM1, SCIN, RP5-928E24.4, SINHCAFP3, STK33P1, CNTLN, HMGN1P14, PCDHB1, AC017078.1, ZDHHC20P1, AC025750.7, BRAT1, LRTM1, RHOXF2B,
AC008280.1, TOP1, ARHGEF26, TIPE3, TRPM4, RP11-290O12.1, UBE2D2, RP11-9D8.1, RP11-617J18.1, RP11-473P24.2, COMMD4, SYT12, ZNF90, ITPRID1, VDAC1P8, SCLY, CTC-458A3.1, CHST5, RP11-296O14.1, SHOX, AC005786.3, AB019441.29, TTC28, RP11-796G6.1, RP4-569D19.5,
KRT8P39, AC006509.7, KIR2DL3, RPL15P3, EEF1A1P31, RP11-247I13.3, RP11-366M4.1, RPL7P55, AC069154.4, RPL13AP3, CYP3A43, RP3-393E18.1, RP5-1099D15.1, RPL23AP74, AC008686.1, NOVA2, RP1-296G17.3, RAB12, AC091633.2, RP11-179A10.2, RPL7AP30, GPLD1, RP11-694O4.1, RP11-113I24.1, LMOD3,
AC018738.2, ZNF414, NXPE4, MATK, MTND4P35, RP11-157F20.1, OSBPL6, RP1-153P14.3, TRBV30, CELP, RP11-383G10.3, ZNG1E, GBP1P1, PITX1, RPL7AP71, MMAB, RP11-292B8.2, RP11-397E7.1, NCR1, RP11-188I24.1, ARID3A, TOMM20P1, CTD-2550O8.7, RAD52, ZNF99,
RSKR, ZNF688, RP11-409C19.2, ZNF969P, PDGFA, SCYL3, MIX23, HMGB3P17, LYPD4, TMEM145, NELFE, SLC60A2P1, LIPH, HSPA4, MYO15A, C12orf57, RP11-778J16.2, GPR85, PNKP, RSRP1, RP11-632C17__A.1, KCNJ3, DLG3, RP11-874G11.1

Gene list: FOXD2 human tf ARCHS4 coexpression
